Phenotype: Recurrent infantile hypoglycemia
Species: Homo sapiens
Database: Human Phenotype Ontology gene annotations
Description: Recurrent episodes of decreased concentration of glucose in the blood occurring during the infantile period.
Identifier: HP:0004914
Synonyms: Episodic infantile hypoglycemia; Recurrent low blood sugar in infant
Parent terms: is a Recurrent hypoglycemia

Genes with this phenotype in their diseases (2):
- INSR (insulin receptor): Donohue syndrome (ORPHA:508, frequent)
- TAFAZZIN (tafazzin, phospholipid-lysophospholipid transacylase): Barth syndrome (ORPHA:111, occasional)
